L-DOPA receptor activity
Xenopus tropicalis, Gene Ontology annotations

Combining with L-DOPA to initiate a change in cell activity. L-DOPA is the modified amino acid (2S)-2-amino-3-(3,4-dihydroxyphenyl) propanoic acid, and is the precursor to dopamine, norepinephrine (noradrenaline) and epinephrine.

Identifier: GO:0035643
Synonyms: L-beta-(3,4-Dihydroxyphenyl)alanine receptor activity
Parent terms: is a neuropeptide receptor activity
Aspect: molecular function
Evidence codes: IBA biological aspect of ancestor

Genes annotated directly (3):
- gpr143 (G protein-coupled receptor 143): enables, IBA
- gpr143l (G protein-coupled receptor 143 like): enables, IBA
- LOC100144286: enables, IBA
